L-histidine transmembrane transporter activity
Saccharomyces cerevisiae S288C, Gene Ontology annotations

Enables the transfer of L-histidine from one side of a membrane to the other. L-histidine is 2-amino-3-(1H-imidazol-4-yl)propanoic acid.

Identifier: GO:0005290
Parent terms: is a aromatic amino acid transmembrane transporter activity; is a basic amino acid transmembrane transporter activity; is a L-amino acid transmembrane transporter activity; is a azole transmembrane transporter activity
Child terms with annotated genes: high-affinity L-histidine transmembrane transporter activity (1)
Aspect: molecular function
Evidence codes: IBA biological aspect of ancestor; IMP mutant phenotype

Genes annotated directly (5):
- AVT7 (Avt7p): enables, IBA
- AVT6 (aspartate/glutamate transporter): enables, IBA
- AVT5 (amino acid transporter): enables, IBA
- AVT1 (Avt1p): enables, IMP PMID:25747199
- RTC2 (cationic amino acid transporter): enables, IMP PMID:26928127

Further genes annotated to more specific terms (1):
HIP1
